Gene set: IL2RA
Species: Homo sapiens
Database: Harmonizome dataset Pathway Commons Protein-Protein Interactions
Description: interleukin 2 receptor, alpha. The interleukin 2 (IL2) receptor alpha (IL2RA) and beta (IL2RB) chains, together with the common gamma chain (IL2RG), constitute the high-affinity IL2 receptor. Homodimeric alpha chains (IL2RA) result in low-affinity receptor, while homodimeric beta (IL2RB) chains produce a medium-affinity receptor. Normally an integral-membrane protein, soluble IL2RA has been isolated and determined to result from extracellular proteolyisis. Alternately-spliced IL2RA mRNAs have been isolated, but the significance of each is presently unknown. Mutations in this gene are associated with interleukin 2 receptor alpha deficiency.[provided by RefSeq, Nov 2009] (NCBI Entrez Gene Database, 3559)
Link: http://www.ncbi.nlm.nih.gov/gene/3559
Set type: interacting protein
Association: protein-protein associations from low-throughput or high-throughput protein-protein interaction data
Measurement: association by data aggregation

Genes (85):
ABI1, ABI2, ADAP1, AKT1, AKT2, AKT3, APC, ARAP3, ARF6, ARHGEF4, B2M, BRK1, BTK, CD247, CD3D, CD3E, CD3G, CD4, CD8A, CD8B, CISH, CYFIP2, CYTH1, CYTH2, CYTH3,
DOK1, DOK2, EPS8, GAB1, GSN, HGS, HLA-A, HRAS, ICAM1, IKZF3, IL2, IL2RB, IRS1, IRS2, ITK, JAK1, JAK3, KRAS, LCK, MAP2K1, MAP2K2, MAPK11, MAPK14, MAPK8, MAPK9,
MTOR, NCKAP1, NFKB1, NRAS, PASK, PDPK1, PIK3CA, PIK3CB, PIK3R1, PRKCA, PRKCE, PRKCZ, RAC1, RHOA, RHOB, RHOC, SGK1, SGMS1, SHC1, SLA2, SMPD1, SNTA1, SOCS1, SOCS3, SOS1,
SOS2, STAT1, STAT3, STAT5A, STAT5B, SYK, UGCG, VAV2, WASF1, WASF2
